Tarsipes rostratus: curated Gene Ontology annotations
Source: UniProt-GOA
Evidence codes: ISS sequence or structural similarity

NADH dehydrogenase (ubiquinone) activity (molecular function, GO:0008137)
- MT-ND4L (NADH-ubiquinone oxidoreductase chain 4L): enables, ISS

mitochondrial inner membrane (cellular component, GO:0005743)
- MT-CYB (Cytochrome b): located in, ISS
- MT-ND4L: located in, ISS

respiratory chain complex I (cellular component, GO:0045271)
- MT-ND4L: part of, ISS
